# tooth disease

Organism: Homo sapiens
Source: Alliance of Genome Resources disease annotations
Evidence codes: IAGP association of genotype and phenotype; IEA electronic annotation

A mouth disease located in the teeth.

Associated genes (7):
- IGFBP3 (insulin like growth factor binding protein 3): marker via orthology, IEA based on Igfbp3 (Rno)
- FAM20C (FAM20C golgi associated secretory pathway kinase): implicated, IAGP PMID:23325605
- CTBP1 (C-terminal binding protein 1): implicated, IAGP
- IGF1 (insulin like growth factor 1): marker via orthology, IEA based on Igf1 (Rno)
- IGF1R (insulin like growth factor 1 receptor): marker via orthology, IEA based on Igf1r (Rno)
- SATB1 (SATB homeobox 1): implicated, IAGP
- NR3C1 (nuclear receptor subfamily 3 group C member 1): marker via orthology, IEA based on Nr3c1 (Rno)

Further genes annotated to more specific terms (118):
ACP4, ALB, AMBN, AMELX, AMELY, AMTN, ANKRD11, ANTXR1, ASCL5, ATP6V1B2, BCOR, BMP2, BMP4, BRF1, CAMP, CD86, CDH1, CFTR, CHSY1, CLCN3, CNNM4, COL1A1, CST6, CTNND1, CTSC,
DKK1, DLX3, DNM1L, DSPP, EDA, EDAR, EDARADD, ENAM, EVC, EVC2, FAM20A, FGF10, FGFR2, FGFR3, FIS1, FLNB, FPR2, GJA1, GLI3, GLRA1, GLRA2, GLRA3, GLRB, GPR68, GREM2,
GRIN1, GRIN2A, GRIN2B, GRIN2C, GRIN2D, HCN1, HCN2, HCN3, HLA-DQB1, HMGN2, HTR2A, IDH3G, IFNG, IKBKG, IL1B, IL1R1, ITGB6, KDF1, KLK4, LAMB3, LEF1, LONP1, LRP6, LTBP3, MFN1,
MMP13, MMP20, MMP9, MSX1, NFKBIA, NHS, ODAPH, OPTN, PAX9, PEX1, PITX2, POLR3A, POLR3GL, PTBP1, PTH1R, RELT, ROGDI, S100B, SACK1H, SHH, SLC10A7, SLC13A1, SLC13A2, SLC13A3, SLC13A4,
SLC13A5, SLC17A6, SLC17A7, SLC17A8, SLC24A4, SMOC2, SP6, SSUH2, TLR4, TNF, TNFRSF1A, TP63, TRAF6, TSPEAR, VPS4B, WDR72, WNT10A, WNT10B

Identifier: DOID:1091
Synonyms: teeth disease; tooth diseases
Parent terms: is a mouth disease; is a Stomatognathic Diseases
Child terms with annotated genes: cerebellofaciodental syndrome (1); primary failure of tooth eruption (1); tooth resorption (2); dental fluorosis (4); teeth hard tissue disease (56); bruxism (1); Papillon-Lefevre disease (1); dentinogenesis imperfecta (2); dental pulp disease (10); Tooth Demineralization (6); Tooth Abnormalities (94)
